# mTOR, dataset: f663344df3732a66cda05623c1031f49

Organism: Homo sapiens
Source: Enrichr library Enrichr Users Contributed Lists 2020
Set type: gene lists contributed by users
Resource: https://maayanlab.cloud/Enrichr

Genes (115):
- ABCC3 (ATP binding cassette subfamily C member 3)
- ABCD3 (ATP binding cassette subfamily D member 3)
- ACTN1 (actinin alpha 1)
- ACTN4 (actinin alpha 4)
- ACTR2 (actin related protein 2)
- ACTR3 (actin related protein 3)
- AHSG (alpha 2-HS glycoprotein)
- AK1 (adenylate kinase 1)
- ALDH1B1 (aldehyde dehydrogenase 1 family member B1)
- ALDOC (aldolase, fructose-bisphosphate C)
- ANXA1 (annexin A1)
- ANXA3 (annexin A3)
- API5 (apoptosis inhibitor 5)
- APOA4 (apolipoprotein A4)
- APOB (apolipoprotein B)
- APOE (apolipoprotein E)
- ARG1 (arginase 1)
- ARPC1B (actin related protein 2/3 complex subunit 1B)
- ARPC3 (actin related protein 2/3 complex subunit 3)
- ARPC5 (actin related protein 2/3 complex subunit 5)
- ARSA (arylsulfatase A)
- AS3MT (arsenite methyltransferase)
- ASAH1 (N-acylsphingosine amidohydrolase 1)
- ASPH (aspartate beta-hydroxylase)
- ATOX1 (antioxidant 1 copper chaperone)
- BASP1 (brain abundant membrane attached signal protein 1)
- BGN (biglycan)
- C1QA (complement C1q A chain)
- CA2 (carbonic anhydrase 2)
- CAP1 (cyclase associated actin cytoskeleton regulatory protein 1)
- CASP6 (caspase 6)
- CD74 (CD74 molecule)
- CDA (cytidine deaminase)
- CDH11 (cadherin 11)
- CELF2 (CUGBP Elav-like family member 2)
- CFL1 (cofilin 1)
- CLU (clusterin)
- CNDP2 (carnosine dipeptidase 2)
- CNN2 (calponin 2)
- COL12A1 (collagen type XII alpha 1 chain)
- CORO1A (coronin 1A)
- CORO1B (coronin 1B)
- CORO1C (coronin 1C)
- CP (ceruloplasmin)
- CRIP1 (cysteine rich protein 1)
- CRTAP (cartilage associated protein)
- CSRP2 (cysteine and glycine rich protein 2)
- CSTB (cystatin B)
- CTSA (cathepsin A)
- CTSB (cathepsin B)
- CTSC (cathepsin C)
- CTSD (cathepsin D)
- CTSE (cathepsin E)
- CTSS (cathepsin S)
- CTSZ (cathepsin Z)
- DNM2 (dynamin 2)
- DPYSL3 (dihydropyrimidinase like 3)
- EFHD2 (EF-hand domain family member D2)
- EMILIN1 (elastin microfibril interfacer 1)
- EPHB2 (EPH receptor B2)
- FBLIM1 (filamin binding LIM protein 1)
- FBN2 (fibrillin 2)
- FCGRT (Fc gamma receptor and transporter)
- FHL2 (four and a half LIM domains 2)
- FLNA (filamin A)
- FMNL2 (formin like 2)
- FN1 (fibronectin 1)
- GIT2 (GIT ArfGAP 2)
- GLB1 (galactosidase beta 1)
- GLG1 (golgi glycoprotein 1)
- GLRX (glutaredoxin)
- GNAQ (G protein subunit alpha q)
- GOLM1 (golgi membrane protein 1)
- GPC1 (glypican 1)
- GPX1 (glutathione peroxidase 1)
- GPX2 (glutathione peroxidase 2)
- GSTO1 (glutathione S-transferase omega 1)
- GUSB (glucuronidase beta)
- H6PD (hexose-6-phosphate dehydrogenase/glucose 1-dehydrogenase)
- HEBP1 (heme binding protein 1)
- HEXA (hexosaminidase subunit alpha)
- HK1 (hexokinase 1)
- HNRNPA1 (heterogeneous nuclear ribonucleoprotein A1)
- HNRNPA1L2 (heterogeneous nuclear ribonucleoprotein A1 like 2)
- HNRNPA1L3 (heterogeneous nuclear ribonucleoprotein A1 like 3)
- HNRNPD (heterogeneous nuclear ribonucleoprotein D)
- HNRNPH2 (heterogeneous nuclear ribonucleoprotein H2)
- HNRNPK (heterogeneous nuclear ribonucleoprotein K)
- IFI35 (interferon induced protein 35)
- IGFBP7 (insulin like growth factor binding protein 7)
- IKBIP (IKBKB interacting protein)
- IKBKB (inhibitor of nuclear factor kappa B kinase subunit beta)
- ISLR (immunoglobulin superfamily containing leucine rich repeat)
- ITGA2 (integrin subunit alpha 2)
- ITGB1 (integrin subunit beta 1)
- ITGB5 (integrin subunit beta 5)
- KNG1 (kininogen 1)
- LGALS1 (galectin 1)
- LGALS3BP (galectin 3 binding protein)
- LGMN (legumain)
- LMCD1 (LIM and cysteine rich domains 1)
- MFAP5 (microfibril associated protein 5)
- MMP2 (matrix metallopeptidase 2)
- MPEG1 (macrophage expressed 1)
- NPC2 (NPC intracellular cholesterol transporter 2)
- ORM1 (orosomucoid 1)
- ORM2 (orosomucoid 2)
- PGD (phosphogluconate dehydrogenase)
- PLCG2 (phospholipase C gamma 2)
- PRG2 (proteoglycan 2, pro eosinophil major basic protein)
- PTK7 (protein tyrosine kinase 7 (inactive))
- RNF213 (ring finger protein 213)
- SCARB2 (scavenger receptor class B member 2)
- SLC25A20 (solute carrier family 25 member 20)
- TRIM33 (tripartite motif containing 33)
